Organism: Homo sapiens
Source: Gene Ontology annotations
Aspect: biological process
Evidence codes: IBA biological aspect of ancestor; IEA electronic annotation; IMP mutant phenotype; NAS non-traceable author statement; TAS traceable author statement

Genes annotated directly (9):
- ATP5F1C (ATP synthase F1 subunit gamma): involved in, NAS PMID:8227057
- C2orf69 (chromosome 2 open reading frame 69): involved in, IMP PMID:33945503
- COX7A1 (cytochrome c oxidase subunit 7A1): involved in, IBA; IEA
- COX7A2 (cytochrome c oxidase subunit 7A2): involved in, IBA; IEA
- COX7A2P2 (cytochrome c oxidase subunit 7A2 pseudogene 2): involved in, IBA
- UQCRB (ubiquinol-cytochrome c reductase binding protein): involved in, TAS PMID:3056408
- UQCRC1 (ubiquinol-cytochrome c reductase core protein 1): involved in, TAS PMID:8407948
- UQCRC2 (ubiquinol-cytochrome c reductase core protein 2): involved in, TAS PMID:8288258
- UQCRH (ubiquinol-cytochrome c reductase hinge protein): involved in, TAS PMID:2826252

Genes annotated directly: involved in, IEA (15):
COX4I1, COX4I2, COX5A, COX5B, COX6A1, COX6A2, COX6B1, COX6B2, COX6C, COX7B, COX7B2, COX7C, COX8A, COX8C, MT-CO1

Further genes annotated to more specific terms (84):
- NDUFV3 (NADH:ubiquinone oxidoreductase subunit V3)
- NDUFB9 (NADH:ubiquinone oxidoreductase subunit B9)
- UQCC3 (ubiquinol-cytochrome c reductase complex assembly factor 3)
- STOML2 (stomatin like 2)
- NDUFA7 (NADH:ubiquinone oxidoreductase subunit A7)
- NDUFB6 (NADH:ubiquinone oxidoreductase subunit B6)
- ATP5MGL (ATP synthase membrane subunit g like)
- NDUFA1 (NADH:ubiquinone oxidoreductase subunit A1)
- NDUFS5 (NADH:ubiquinone oxidoreductase subunit S5)
- NDUFB1 (NADH:ubiquinone oxidoreductase subunit B1)
- SLC25A51 (solute carrier family 25 member 51)
- MT-ND1 (mitochondrially encoded NADH dehydrogenase 1)
- MT-ND2 (mitochondrially encoded NADH dehydrogenase 2)
- NDUFA3 (NADH:ubiquinone oxidoreductase subunit A3)
- SDHB (succinate dehydrogenase complex iron sulfur subunit B)
- COX7A2L (cytochrome c oxidase subunit 7A2 like)
- ATP5F1A (ATP synthase F1 subunit alpha)
- MT-ND4 (mitochondrially encoded NADH dehydrogenase 4)
- NDUFB4 (NADH:ubiquinone oxidoreductase subunit B4)
- NDUFA5 (NADH:ubiquinone oxidoreductase subunit A5)
- NDUFAB1 (NADH:ubiquinone oxidoreductase subunit AB1)
- SDHC (succinate dehydrogenase complex subunit C)
- MT-ND3 (mitochondrially encoded NADH dehydrogenase 3)
- CYCS (cytochrome c, somatic)
- UQCRFS1P1 (ubiquinol-cytochrome c reductase, Rieske iron-sulfur polypeptide 1 pseudogene 1)
- COXFA4 (cytochrome c oxidase associated subunit FA4)
- NDUFA13 (NADH:ubiquinone oxidoreductase subunit A13)
- NDUFB3 (NADH:ubiquinone oxidoreductase subunit B3)
- NDUFS1 (NADH:ubiquinone oxidoreductase core subunit S1)
- SDHA (succinate dehydrogenase complex flavoprotein subunit A)
- NDUFAF1 (NADH:ubiquinone oxidoreductase complex assembly factor 1)
- ATP5PF (ATP synthase peripheral stalk subunit F6)
- SDHAF2 (succinate dehydrogenase complex assembly factor 2)
- NDUFV1 (NADH:ubiquinone oxidoreductase core subunit V1)
- MT-ATP6 (mitochondrially encoded ATP synthase 6)
- MT-ND4L (mitochondrially encoded NADH 4L dehydrogenase)
- NDUFV2 (NADH:ubiquinone oxidoreductase core subunit V2)
- ATP5F1E (ATP synthase F1 subunit epsilon)
- ATP5PD (ATP synthase peripheral stalk subunit d)
- NDUFA12 (NADH:ubiquinone oxidoreductase subunit A12)
- UQCR11 (ubiquinol-cytochrome c reductase, complex III subunit XI)
- ATP5F1D (ATP synthase F1 subunit delta)
- NDUFS2 (NADH:ubiquinone oxidoreductase core subunit S2)
- ATP5ME (ATP synthase membrane subunit e)
- UQCRFS1 (ubiquinol-cytochrome c reductase, Rieske iron-sulfur polypeptide 1)
- ATP5PO (ATP synthase peripheral stalk subunit OSCP)
- NDUFA10 (NADH:ubiquinone oxidoreductase subunit A10)
- NDUFB11 (NADH:ubiquinone oxidoreductase subunit B11)
- ATP5F1B (ATP synthase F1 subunit beta)
- ATP5MG (ATP synthase membrane subunit g)
- UQCRHL (ubiquinol-cytochrome c reductase hinge protein like)
- UQCR10 (ubiquinol-cytochrome c reductase, complex III subunit X)
- MT-CO2 (mitochondrially encoded cytochrome c oxidase II)
- MT-CO3 (mitochondrially encoded cytochrome c oxidase III)
- NDUFB10 (NADH:ubiquinone oxidoreductase subunit B10)
- ATP5F1EP2 (ATP synthase F1 subunit epsilon pseudogene 2)
- ATP5PB (ATP synthase peripheral stalk-membrane subunit b)
- NDUFB7 (NADH:ubiquinone oxidoreductase subunit B7)
- UQCRQ (ubiquinol-cytochrome c reductase complex III subunit VII)
- NDUFS3 (NADH:ubiquinone oxidoreductase core subunit S3)
- NDUFS6 (NADH:ubiquinone oxidoreductase subunit S6)
- NDUFB5 (NADH:ubiquinone oxidoreductase subunit B5)
- MT-ND5 (mitochondrially encoded NADH dehydrogenase 5)
- MT-CYB (mitochondrially encoded cytochrome b)
- NDUFA11 (NADH:ubiquinone oxidoreductase subunit A11)
- NDUFB2 (NADH:ubiquinone oxidoreductase subunit B2)
- NDUFA6 (NADH:ubiquinone oxidoreductase subunit A6)
- NDUFB8 (NADH:ubiquinone oxidoreductase subunit B8)
- NDUFS7 (NADH:ubiquinone oxidoreductase core subunit S7)
- ATP5MF (ATP synthase membrane subunit f)
- NDUFC1 (NADH:ubiquinone oxidoreductase subunit C1)
- DGUOK (deoxyguanosine kinase)
- MIMS2 (mitochondrial inner membrane structural 2)
- MT-ND6 (mitochondrially encoded NADH dehydrogenase 6)
- NDUFA8 (NADH:ubiquinone oxidoreductase subunit A8)
- CYC1 (cytochrome c1)
- NDUFS4 (NADH:ubiquinone oxidoreductase subunit S4)
- NDUFC2 (NADH:ubiquinone oxidoreductase subunit C2)
- SDHD (succinate dehydrogenase complex subunit D)
- NDUFC2-KCTD14 (NDUFC2-KCTD14 readthrough)
- NDUFS8 (NADH:ubiquinone oxidoreductase core subunit S8)
- MT-ATP8 (mitochondrially encoded ATP synthase 8)
- NDUFA9 (NADH:ubiquinone oxidoreductase subunit A9)
- NDUFA2 (NADH:ubiquinone oxidoreductase subunit A2)

GO term: oxidative phosphorylation
The phosphorylation of ADP to ATP that accompanies the oxidation of a metabolite through the operation of the respiratory chain. Oxidation of compounds establishes a proton gradient across the membrane, providing the energy for ATP synthesis.
Identifier: GO:0006119
Synonyms: respiratory-chain phosphorylation
Parent terms: is a aerobic respiration
Child terms with annotated genes: aerobic electron transport chain (84); ATP synthesis coupled electron transport (85); proton motive force-driven mitochondrial ATP synthesis (66)
